Organism: Saccharomyces cerevisiae S288C
Source: Saccharomyces Genome Database phenotype annotations

Genes whose perturbation gives this phenotype (145):
- AEP3 (Aep3p): null, systematic mutation set PMID:23021432
- AIM36 (Aim36p): null, homozygous diploid, competitive growth, YEP (non-fermentable carbon source) PMID:16738548
- ATP10 (Atp10p): null, homozygous diploid, competitive growth, YEP (non-fermentable carbon source) PMID:16738548
- ATP11 (Atp11p): null, homozygous diploid, competitive growth, YEP (non-fermentable carbon source) PMID:16738548
- ATP15 (F1F0 ATP synthase subunit epsilon): null, systematic mutation set PMID:23021432
- ATP18 (F1F0 ATP synthase subunit i): null, homozygous diploid, competitive growth, YEP (non-fermentable carbon source) PMID:16738548
- ATP2 (F1F0 ATP synthase subunit beta): null, homozygous diploid, competitive growth, YEP (non-fermentable carbon source) PMID:16738548
- ATP23 (putative metalloprotease): null, homozygous diploid, competitive growth, YEP (non-fermentable carbon source) PMID:16738548
- ATP7 (F1F0 ATP synthase subunit d): null, systematic mutation set PMID:23021432
- AYR1 (acylglycerone-phosphate reductase): null, homozygous diploid, competitive growth, YEP (non-fermentable carbon source) PMID:16738548
- BCK1 (mitogen-activated protein kinase kinase kinase BCK1): null, homozygous diploid, competitive growth, YEP (non-fermentable carbon source) PMID:16738548
- BCS1 (bifunctional AAA family ATPase chaperone/translocase BCS1): null, homozygous diploid, competitive growth, YEP (non-fermentable carbon source) PMID:16738548
- CAT5 (putative monooxygenase CAT5): null, homozygous diploid, competitive growth, YEP (non-fermentable carbon source) PMID:16738548
- CBP1 (Cbp1p): null, homozygous diploid, competitive growth, YEP (non-fermentable carbon source) PMID:16738548
- CBP2 (Cbp2p): null, homozygous diploid, competitive growth, YEP (non-fermentable carbon source) PMID:16738548
- CBP3 (Cbp3p): null, homozygous diploid, competitive growth, YEP (non-fermentable carbon source) PMID:16738548
- CBP4 (Cbp4p): null, homozygous diploid, competitive growth, YEP (non-fermentable carbon source) PMID:16738548
- CBS1 (Cbs1p): null, homozygous diploid, competitive growth, YEP (non-fermentable carbon source) PMID:16738548
- CBS2 (Cbs2p): null, homozygous diploid, competitive growth, YEP (non-fermentable carbon source) PMID:16738548
- CBT1 (Cbt1p): null, homozygous diploid, competitive growth, YEP (non-fermentable carbon source) PMID:16738548
- CIN4 (Arf family GTPase CIN4): null, homozygous diploid, competitive growth, YEP (non-fermentable carbon source) PMID:16738548
- COA1 (Coa1p): null, homozygous diploid, competitive growth, YEP (non-fermentable carbon source) PMID:16738548
- COA4 (Coa4p): null, homozygous diploid, competitive growth, YEP (non-fermentable carbon source) PMID:16738548
- COA6 (Coa6p): null, classical genetics, nonfermentable carbon source, exhibits a prolonged lag before growth begins, relative to wild type PMID:24549041
- COQ1 (trans-hexaprenyltranstransferase): null, homozygous diploid, competitive growth, YEP (non-fermentable carbon source) PMID:16738548
- COQ2 (4-hydroxybenzoate octaprenyltransferase): null, homozygous diploid, competitive growth, YEP (non-fermentable carbon source) PMID:16738548
- COQ3 (hexaprenyldihydroxybenzoate methyltransferase): null, homozygous diploid, competitive growth, YEP (non-fermentable carbon source) PMID:16738548
- COQ5 (2-hexaprenyl-6-methoxy-1,4-benzoquinone methyltransferase): null, homozygous diploid, competitive growth, YEP (non-fermentable carbon source) PMID:16738548
- COQ9 (ubiquinone biosynthesis protein COQ9): null, homozygous diploid, competitive growth, YEP (non-fermentable carbon source) PMID:16738548
- COR1 (ubiquinol--cytochrome-c reductase subunit COR1): null, systematic mutation set PMID:23021432
- COX10 (protoheme IX farnesyltransferase): null, homozygous diploid, competitive growth, YEP (non-fermentable carbon source) PMID:16738548
- COX11 (Cox11p): null, homozygous diploid, competitive growth, YEP (non-fermentable carbon source) PMID:16738548
- COX12 (cytochrome c oxidase subunit VIb): null, homozygous diploid, competitive growth, YEP (non-fermentable carbon source) PMID:16738548
- COX14 (Cox14p): null, homozygous diploid, competitive growth, YEP (non-fermentable carbon source) PMID:16738548
- COX15 (Cox15p): null, homozygous diploid, competitive growth, YEP (non-fermentable carbon source) PMID:16738548
- COX16 (Cox16p): null, homozygous diploid, competitive growth, YEP (non-fermentable carbon source) PMID:16738548
- COX17 (copper metallochaperone COX17): null, homozygous diploid, competitive growth, YEP (non-fermentable carbon source) PMID:16738548
- COX23 (Cox23p): null, homozygous diploid, competitive growth, YEP (non-fermentable carbon source) PMID:16738548
- COX5A (cytochrome c oxidase subunit Va): null, homozygous diploid, competitive growth, YEP (non-fermentable carbon source) PMID:16738548
- COX9 (cytochrome c oxidase subunit VIIa): null, homozygous diploid, competitive growth, YEP (non-fermentable carbon source) PMID:16738548
- CYC1 (cytochrome c isoform 1): null, homozygous diploid, competitive growth, YEP (non-fermentable carbon source) PMID:16738548
- CYC2 (oxidoreductase): null, homozygous diploid, competitive growth, YEP (non-fermentable carbon source) PMID:16738548
- CYM1 (pitrilysin family metalloprotease): null, homozygous diploid, competitive growth, YEP (non-fermentable carbon source) PMID:16738548
- CYT1 (ubiquinol--cytochrome-c reductase catalytic subunit CYT1): null, homozygous diploid, competitive growth, YEP (non-fermentable carbon source) PMID:16738548
- CYT2 (cytochrome c1 heme lyase CYT2): null, homozygous diploid, competitive growth, YEP (non-fermentable carbon source) PMID:16738548
- DEP1 (Rpd3L histone deacetylase complex subunit DEP1): null, systematic mutation set PMID:23021432
- DID4 (ESCRT-III subunit protein DID4): null, homozygous diploid, competitive growth, YEP (non-fermentable carbon source) PMID:16738548
- DMO1 (Dmo1p): null, homozygous diploid, competitive growth, YEP (non-fermentable carbon source) PMID:16738548
- EMI1 (Emi1p): null, homozygous diploid, competitive growth, YEP (non-fermentable carbon source) PMID:16738548
- EMP70 (Emp70p): null, homozygous diploid, competitive growth, YEP (non-fermentable carbon source) PMID:16738548
- EUG1 (protein disulfide isomerase EUG1): null, homozygous diploid, competitive growth, YEP (non-fermentable carbon source) PMID:16738548
- FET3 (ferroxidase FET3): null, homozygous diploid, competitive growth, YEP (non-fermentable carbon source) PMID:16738548
- FMC1 (Fmc1p): null, homozygous diploid, competitive growth, YEP (non-fermentable carbon source) PMID:16738548
- FTR1 (high-affinity iron permease FTR1): null, homozygous diploid, competitive growth, YEP (non-fermentable carbon source) PMID:16738548
- GCS1 (GTPase-activating protein GCS1): null, homozygous diploid, competitive growth, YEP (non-fermentable carbon source) PMID:16738548
- GDT1 (putative ribosome biosynthesis protein GDT1): null, homozygous diploid, competitive growth, YEP (non-fermentable carbon source) PMID:16738548
- GEF1 (Gef1p): null, homozygous diploid, competitive growth, YEP (non-fermentable carbon source) PMID:16738548
- HAP2 (transcription activator HAP2): null, homozygous diploid, competitive growth, YEP (non-fermentable carbon source) PMID:16738548
- HAP3 (Hap3p): null, homozygous diploid, competitive growth, YEP (non-fermentable carbon source) PMID:16738548
- HAP4 (transcription factor HAP4): null, homozygous diploid, competitive growth, YEP (non-fermentable carbon source) PMID:16738548
- HAP5 (Hap5p): null, homozygous diploid, competitive growth, YEP (non-fermentable carbon source) PMID:16738548
- HFA1 (acetyl-CoA carboxylase HFA1): null, homozygous diploid, competitive growth, YEP (non-fermentable carbon source) PMID:16738548
- IBA57 (Iba57p): null, homozygous diploid, competitive growth, YEP (non-fermentable carbon source) PMID:16738548
- IMP1 (endopeptidase catalytic subunit IMP1): null, homozygous diploid, competitive growth, YEP (non-fermentable carbon source) PMID:16738548
- IMP2 (endopeptidase catalytic subunit): null, homozygous diploid, competitive growth, YEP (non-fermentable carbon source) PMID:16738548
- IMP21 (Imp21p): null, homozygous diploid, competitive growth, YEP (non-fermentable carbon source) PMID:16738548
- IRA2 (Ras GTPase activating protein IRA2): null, homozygous diploid, competitive growth, YEP (non-fermentable carbon source) PMID:16738548
- LPD1 (dihydrolipoyl dehydrogenase): null, homozygous diploid, competitive growth, YEP (non-fermentable carbon source) PMID:16738548
- MAK10 (Mak10p): null, homozygous diploid, competitive growth, YEP (non-fermentable carbon source) PMID:16738548
- MAK3 (peptide alpha-N-acetyltransferase MAK3): null, homozygous diploid, competitive growth, YEP (non-fermentable carbon source) PMID:16738548
- MBA1 (Mba1p): null, homozygous diploid, competitive growth, YEP (non-fermentable carbon source) PMID:16738548
- MDL2 (ATP-binding cassette permease MDL2): null, homozygous diploid, competitive growth, YEP (non-fermentable carbon source) PMID:16738548
- MDM36 (Mdm36p): null, homozygous diploid, competitive growth, YEP (non-fermentable carbon source) PMID:16738548
- MDM38 (ribosome-binding protein MDM38): null, homozygous diploid, competitive growth, YEP (non-fermentable carbon source) PMID:16738548
- MEF2 (mitochondrial elongation factor MEF2): null, systematic mutation set PMID:23021432
- MFM1 (Mfm1p): null, homozygous diploid, competitive growth, YEP (non-fermentable carbon source) PMID:16738548
- MIG3 (Mig3p): null, homozygous diploid, competitive growth, YEP (non-fermentable carbon source) PMID:16738548
- MIP1 (DNA-directed DNA polymerase gamma MIP1): null, homozygous diploid, competitive growth, YEP (non-fermentable carbon source) PMID:16738548
- MIR1 (Mir1p): null, homozygous diploid, competitive growth, YEP (non-fermentable carbon source) PMID:16738548
- MNE1 (Mne1p): null, homozygous diploid, competitive growth, YEP (non-fermentable carbon source) PMID:16738548
- MNN9 (mannosyltransferase complex subunit MNN9): null, systematic mutation set PMID:23021432
- MRP49 (mitochondrial 54S ribosomal protein mL61 MRP49): null, classical genetics, nonfermentable carbon source | permissive temperature (30°C), slow growth PMID:1544898; null, homozygous diploid, competitive growth, YEP (non-fermentable carbon source) PMID:16738548
- MRPL28 (mitochondrial 54S ribosomal protein mL40 MRPL28): null, homozygous diploid, competitive growth, YEP (non-fermentable carbon source) PMID:16738548
- MRPL39 (mitochondrial 54S ribosomal protein bL33m MRPL39): null, homozygous diploid, competitive growth, YEP (non-fermentable carbon source) PMID:16738548
- MRPS16 (mitochondrial 37S ribosomal protein bS16m MRPS16): null, homozygous diploid, competitive growth, YEP (non-fermentable carbon source) PMID:16738548
- MRS1 (Mrs1p): null, homozygous diploid, competitive growth, YEP (non-fermentable carbon source) PMID:16738548
- MRS2 (Mrs2p): null, homozygous diploid, competitive growth, YEP (non-fermentable carbon source) PMID:16738548
- MSF1 (phenylalanine--tRNA ligase): null, systematic mutation set PMID:23021432
- MSS116 (ATP-dependent RNA helicase): null, systematic mutation set PMID:23021432
- MSS51 (Mss51p): null, homozygous diploid, competitive growth, YEP (non-fermentable carbon source) PMID:16738548
- MTG2 (putative GTPase MTG2): null, systematic mutation set PMID:23021432
- MZM1 (Mzm1p): null, homozygous diploid, competitive growth, YEP (non-fermentable carbon source) PMID:16738548
- NGL2 (RNA exonuclease): null, homozygous diploid, competitive growth, YEP (non-fermentable carbon source) PMID:16738548
- NIP100 (Nip100p): null, homozygous diploid, competitive growth, YEP (non-fermentable carbon source) PMID:16738548
- PDA1 (pyruvate dehydrogenase (acetyl-transferring) subunit E1 alpha): null, homozygous diploid, competitive growth, YEP (non-fermentable carbon source) PMID:16738548
- PDB1 (pyruvate dehydrogenase (acetyl-transferring) subunit E1 beta): null, homozygous diploid, competitive growth, YEP (non-fermentable carbon source) PMID:16738548
- PET100 (Pet100p): null, homozygous diploid, competitive growth, YEP (non-fermentable carbon source) PMID:16738548; null, systematic mutation set PMID:23021432
- PET112 (glutamyl-tRNA(Gln) amidotransferase subunit PET112): null, homozygous diploid, competitive growth, YEP (non-fermentable carbon source) PMID:16738548
- PET117 (Pet117p): null, homozygous diploid, competitive growth, YEP (non-fermentable carbon source) PMID:16738548
- PET122 (Pet122p): null, homozygous diploid, competitive growth, YEP (non-fermentable carbon source) PMID:16738548
- PET123 (mitochondrial 37S ribosomal protein mS26 PET123): null, homozygous diploid, competitive growth, YEP (non-fermentable carbon source) PMID:16738548
- PET130 (Pet130p): null, homozygous diploid, competitive growth, YEP (non-fermentable carbon source) PMID:16738548
- PET494 (Pet494p): null, homozygous diploid, competitive growth, YEP (non-fermentable carbon source) PMID:16738548
- PHO80 (Pho80p): null, homozygous diploid, competitive growth, YEP (non-fermentable carbon source) PMID:16738548
- PHO92 (mRNA-binding phosphate metabolism regulator): null, homozygous diploid, competitive growth, YEP (non-fermentable carbon source) PMID:16738548
- PIM1 (ATP-dependent Lon protease PIM1): null, systematic mutation set PMID:23021432
- PLC1 (phosphatidylinositol phospholipase C): null, systematic mutation set PMID:23021432
- PPT2 (holo-): null, homozygous diploid, competitive growth, YEP (non-fermentable carbon source) PMID:16738548
- PSP2 (Psp2p): null, homozygous diploid, competitive growth, YEP (non-fermentable carbon source) PMID:16738548
- QCR6 (ubiquinol--cytochrome-c reductase subunit 6): null, homozygous diploid, competitive growth, YEP (non-fermentable carbon source) PMID:16738548
- QCR7 (ubiquinol--cytochrome-c reductase subunit 7): null, systematic mutation set PMID:23021432
- QCR8 (ubiquinol--cytochrome-c reductase subunit 8): null, homozygous diploid, competitive growth, YEP (non-fermentable carbon source) PMID:16738548
- QCR9 (ubiquinol--cytochrome-c reductase subunit 9): null, homozygous diploid, competitive growth, YEP (non-fermentable carbon source) PMID:16738548
- QRI5 (mitochondrial 37S ribosomal protein mS38 QRI5): null, homozygous diploid, competitive growth, YEP (non-fermentable carbon source) PMID:16738548
- RAV1 (Rav1p): null, homozygous diploid, competitive growth, YEP (non-fermentable carbon source) PMID:16738548
- RIP1 (ubiquinol--cytochrome-c reductase catalytic subunit RIP1): null, homozygous diploid, competitive growth, YEP (non-fermentable carbon source) PMID:16738548
- RMD9 (Rmd9p): null, homozygous diploid, competitive growth, YEP (non-fermentable carbon source) PMID:16738548
- RPL21A (60S ribosomal protein eL21 RPL21A): null, systematic mutation set PMID:23021432
- RRG9 (mitochondrial ribosome assembly protein RRG9): null, homozygous diploid, competitive growth, YEP (non-fermentable carbon source) PMID:16738548
- RSM19 (mitochondrial 37S ribosomal protein uS19m RSM19): null, homozygous diploid, competitive growth, YEP (non-fermentable carbon source) PMID:16738548
- RSM22 (tRNA methyltransferase RSM22): null, homozygous diploid, competitive growth, YEP (non-fermentable carbon source) PMID:16738548
- RSM28 (mitochondrial 37S ribosomal protein mS46 RSM28): null, homozygous diploid, competitive growth, YEP (non-fermentable carbon source) PMID:16738548
- RTC6 (mitochondrial 54S ribosomal protein bL36m RTC6): null, homozygous diploid, competitive growth, YEP (non-fermentable carbon source) PMID:16738548
- SAP30 (Sap30p): null, homozygous diploid, competitive growth, YEP (non-fermentable carbon source) PMID:16738548
- SCO1 (Cu-binding protein SCO1): null, homozygous diploid, competitive growth, YEP (non-fermentable carbon source) PMID:16738548
- SHY1 (cytochrome oxidase assembly protein SHY1): null, homozygous diploid, competitive growth, YEP (non-fermentable carbon source) PMID:16738548
- SIM1 (putative glucosidase SIM1): null, homozygous diploid, competitive growth, YEP (non-fermentable carbon source) PMID:16738548
- SLM5 (asparagine--tRNA ligase SLM5): null, homozygous diploid, competitive growth, YEP (non-fermentable carbon source) PMID:16738548
- SLT2 (mitogen-activated serine/threonine-protein kinase SLT2): null, homozygous diploid, competitive growth, YEP (non-fermentable carbon source) PMID:16738548
- SMI1 (Smi1p): null, homozygous diploid, competitive growth, YEP (non-fermentable carbon source) PMID:16738548
- SNF2 (SWI/SNF catalytic subunit SNF2): null, systematic mutation set PMID:23021432
- TPO5 (Tpo5p): null, homozygous diploid, competitive growth, YEP (non-fermentable carbon source) PMID:16738548
- VMA11 (H(+)-transporting V0 sector ATPase subunit c'): null, systematic mutation set PMID:23021432
- YBL062W: null, homozygous diploid, competitive growth, YEP (non-fermentable carbon source) PMID:16738548
- YCK3 (casein kinase YCK3): null, homozygous diploid, competitive growth, YEP (non-fermentable carbon source) PMID:16738548
- YDL068W: null, homozygous diploid, competitive growth, YEP (non-fermentable carbon source) PMID:16738548
- YDR203W: null, homozygous diploid, competitive growth, YEP (non-fermentable carbon source) PMID:16738548
- YDR230W: null, homozygous diploid, competitive growth, YEP (non-fermentable carbon source) PMID:16738548
- YDR269C: null, homozygous diploid, competitive growth, YEP (non-fermentable carbon source) PMID:16738548
- YIM2 (Dubious open reading frame; unlikely to encode a functional protein, based on available experimental and comparative sequence data; not conserved in closely related Saccharomyces species; 5% of ORF overlaps the verified gene IMP1): null, homozygous diploid, competitive growth, YEP (non-fermentable carbon source) PMID:16738548; null, systematic mutation set PMID:23021432
- YJL022W: null, homozygous diploid, competitive growth, YEP (non-fermentable carbon source) PMID:16738548
- YLR202C: null, homozygous diploid, competitive growth, YEP (non-fermentable carbon source) PMID:16738548
- YML089C: null, homozygous diploid, competitive growth, YEP (non-fermentable carbon source) PMID:16738548
- YML090W: null, homozygous diploid, competitive growth, YEP (non-fermentable carbon source) PMID:16738548
- YNR042W: null, homozygous diploid, competitive growth, YEP (non-fermentable carbon source) PMID:16738548

Phenotype: respiratory growth: decreased rate (ethanol | glycerol)
Parent terms: is a respiratory growth: decreased rate
